Gene set: AR-20517297-VCAP-HUMAN
Species: Homo sapiens
Database: Harmonizome dataset ChEA Transcription Factor Binding Site Profiles
Study: PMID:20517297
Set type: transcription factor binding site profile
Association: gene-transcription factor binding site profile associations from low-throughput or high-throughput transcription factor functional studies
Measurement: association by data aggregation

Genes (2001):
ZNF740, TECTA, CA6, CDH24, CSGALNACT1, H2BC18, GALNT6, B3GAT1, SDHA, ACER1, GRK2, ZNF17, SLC35H1, PF4V1, PRKD1, AK5, STRN3, DNAAF10, DPY19L2P4, RTL4, NTRK3, AKAP8, PPIAL4F, NEK3, NOTCH3,
SIN3A, SCUBE2, CORT, GPR17, NIN, PRPS2, PASK, ALKBH3, GSX1, GNAO1-AS1, ZFAND6, SETD5, NKX2-6, JHY, PHLDB2, MIR580, SHC3, FAM9C, IGSF9B, TXNL1, NCOA2, KLHL34, PCF11, FLII, SLC9A8,
PGK2, TMEM250, CLEC7A, WHRN, ABHD12, HMGN2P46, GLRX, PRPF3, ZNF816, SUFU, EXT2, GOPC, CHIA, LAMC3, PAPSS1, CALB1, SLC22A15, ZNF835, ZMYM5, H3C2, CXorf58, SLC33A1, ME2, PAK5, ADRB2,
CCDC93, NUTM2F, UCP1, XAF1, PUM2, KLKB1, NUDT10, TMC1, LIFR, ITPKC, GCFC2, SPART, ERMP1, PCLAF, ATL1, ID2B, DAPL1, TMED8, DOLPP1, UBL7, NAPEPLD, THBS2, NIPAL4, TMEM132E, FBXO6,
HOXD8, PSTPIP1, MIR1470, CDK8, IFNG, SPRR2G, BMP6, OR2A25, VIRMA, CHMP1B, ALDH7A1, BMP2K, RBMS1, ITGA6, MAGOHB, KCNN2, RPS6KB2, ACOT13, EFHB, KLK9, WDR53, HTR1D, LGI1, EHF, NET1,
DEFB128, RPL13AP6, SLC25A32, GYG1, PTCD2, CPPED1, BTBD17, MND1, DPY19L2P2, MKNK1, DNAJC19, KLF6, NOSIP, VTI1A, FZD5, CMTM3, MAGEL2, PDE8B, BCAP31, HTR1A, SNORA21, CXCL5, SMC6, TARBP1, ADH4,
LSM4, GSTA3, SLC17A2, MIR718, SLC7A9, CWF19L2, EML6, PDHB, CRYZL1, ZNF503-AS2, USP39, PSMA4, ACTN3, OR52K2, FAM149A, SON, BID, PTPRF, CYC1, TTC5, SOX6, FOXE1, MIR1243, GPR149, DENND11,
MLXIPL, CRH, OTOF, TMX3, ERC2-IT1, RGMA, CACNG6, SELENON, WNT5A, OR2A14, SNORD15A, SNORD109B, PPP1R2, IFIH1, NOP58, BTNL9, ZNF566, CBL, UST, FGL2, SNX14, SNORD115-28, EXOC3L4, SOD1, E2F3,
KCNA2, ADH6, BAG4, RTN4IP1, UVRAG, HDAC9, ALAS2, GOLGA6D, PITPNM3, KRTAP15-1, POU5F1B, SRRM4, OR10K1, ALKAL2, C2orf68, TMEM138, KCNJ2, DEFB121, C22orf42, BAALC, EID2B, SPRY1, RBM45, SLC12A8, SNORD50B,
SUMO1, BMP4, RAB27A, OR2A7, YDJC, ARLN, REM1, NEDD4, SLC22A2, IGFBP1, TFCP2L1, NFATC2, ZNF641, HOXA7, RTP1, RHBDL1, GP5, KIF20A, TMC7, PYGO1, PTPN20, PCNX2, AKAP1, LMNTD1, CCL27,
OPN4, B3GALT5, CCDC191, HMGN1, MAP3K4, C2CD2, NRP1, KXD1, G6PC2, SLC75A1, SGPP1, MIER3, TSPAN32, LCOR, MXD3, COL10A1, CORO6, ENY2, ZNF462, LINC00189, PIH1D2, ITIH2, LOC284788, PDK1, ATP6V0D1,
MYL9, KASH5, TUBB2B, RCBTB2, OR52M1, BNC1, RNF31, ANXA2P2, SNORD94, HABP4, ABI3, TM4SF19, CEACAM4, SLC38A9, NDUFAF5, TEX30, GLRA3, PTK2, PRSS1, ATL3, LCE2B, AXDND1, AP4B1, TAS2R16, SEC14L5,
MYBPC2, CYP2U1, MIR101-2, VIPR2, PLPPR5, FAM181A, MTFR1, F11R, SLC20A2, ENTREP1, HSD11B1, GBE1, PPBPP2, RNPEP, NCEH1, CD180, LARS2, CTNNAL1, NRG2, MRAP2, POLB, FLI1, SQOR, RABGAP1L, RFX6,
MED23, ATP2A3, RAB35, NDUFB2, QNG1, PPARA, MIR613, PFKFB4, CHAF1B, CASQ2, RGL4, GPR152, TRAF3IP2, THAP9, USP50, PHIP, SGSH, SCAMP3, IGDCC4, SH3BGRL3, SVBP, RCOR1, CCNL1, RALY, PRKAG1,
CALHM4, HOXA5, WDFY3-AS2, OPALIN, ART4, AP1G1, ST6GALNAC5, DNMT3L, UGT1A8, ZDHHC21, FAM110C, TRAPPC11, SUGT1P3, RAD9A, LETM2, ZBTB34, MIRLET7I, MGAT5B, TMCO4, CARMIL2, TCAM1P, PHOX2B, ELL2, BEND6, NGLY1,
LTAP1, GAB2, TASOR2, FAM47E, SSBP1, RNF144A, NECAB3, ESR1, CLPB, NFE2, BRD4, DOCK4, ZBTB44, AGGF1, ZBED5, FXYD2, ZFTA, PPP1R3G, FKTN, KCNQ1, PMPCA, ABCA9, ZNG1B, MED8, MIR548F1,
NR2F1, TRAFD1, ERRFI1, IFNK, HGF, PDCD7, KRT37, CDCA2, PCGF2, HDHD5-AS1, CAAP1, MAP3K11, FTH1P3, SERBP1, ZDHHC23, MAN1A2, PRDX5, OR1L4, VSTM5, CD79B, CD34, HINFP, NKX3-1, OR10H2, PAPPA2,
ZNF780B, OR52I1, DRAP1, PPTC7, PDE12, PEX3, RMST, THUMPD2, GLUD1, ANKRD52, SLC38A1, BCL10, NOL11, ATXN3, DLG2, BOC, KIF23, OR9Q2, SPRR2F, CCL4, EIF3D, SMCO2, HERPUD1, PRXL2A, UGT1A7,
BBOX1, APP, SLC25A13, OTULIN, TSR1, OMP, SLC25A45, POC1A, H3C8, CEP83, PRG3, LOC284798, NPEPL1, KIR2DL1, RANGAP1, MACROD1, TESMIN, LIX1, OR51D1, SLC30A3, SNORD87, RNF222, AR, FTSJ1, FRMD3,
GMNN, NUGGC, KRT75, ARMC2, IFNL3, NUP42, LPIN2, ICAM4, RHPN2, FIBP, DIPK2A, ISLR, SCARNA2, FABP2, PLA2G6, HOXD13, HACD1, OR2A20P, ENTHD1, MIR548Q, CHERP, RABL6, GUSB, C9orf152, TNKS2,
IGFL1, CKMT1B, NGDN, PSMG4, MC5R, WASH2P, PTOV1, SLC18A1, KIAA1217, PRR14L, SLC46A1, TSHZ1, KRTAP21-2, MSH3, TCP11L2, CNNM1, PDLIM5, TRIM2, MIR1538, NKAPD1, CAPN9, MAML3, OPN1SW, CERT1, GADD45G,
HEATR3, ATXN10, CCDC190, IGBP1, GADD45B, LHFPL6, ERCC4, MIR2278, RPL37, ZNF579, TRAPPC3, GSTM2, SH3BGR, STKLD1, DHRS4L1, ZNF280A, RERG, RBX1, ACOT7, FYN, KCNC2, CALHM6, SBNO1, VRTN, SLC25A35,
TRIM7, RLIG1, CBY1, LAMB4, CCDC172, SLC22A10, TCP10L, FHAD1, CCL3L1, TM9SF3, FAM53C, DPH5, UTS2, OR5H6, GAREM1, SLC7A11, GPR83, C5orf46, ATP6V1H, EGFR, PDZRN3, DTD1, DNAJB3P, ARL4A, PDE6A,
HAPLN3, FAM8A1, PDPN, GPR155, TF, RNU11, DDX59, KLHL35, MAP3K20, PEX1, ZNF768, RLF, AMELX, OLFML1, TSPAN14, DDX52, RNF217-AS1, DDX3X, TM9SF2, RPF1, ATP5MJ, SMPD1, SLFNL1, NDRG1, SLC35C1,
SORBS2, DNAAF2, C12orf56, CFAP70, ANKEF1, ZNF93, FOXF2, TRMT10A, CTNND1, RSPO2, SNORA71D, ANP32A, JADE1, VN1R4, TMEM252, DNAJA3, NLRC5, ITPRID1, CAPN1, TBC1D4, IFI27, PDLIM3, MARK1, CRISP3, CDK5R1,
IGLL3P, SNX21, TMEM170B, TAPT1, TBCK, PHF21A, UQCRC2, SNORD116-9, POLR3E, LOC645166, TEX15, OTULINL, SCAPER, SIX6, CEP192, DNAJB4, DPAGT1, MTERF3, LINC00310, CCDC127, RNF185, KLHL9, AFG3L2, PIK3C2B, LOC285627,
HRH3, KIAA1614, BHLHA15, KIF7, SMG6, TBXAS1, LRRN4, PTGS1, SNRNP27, LAMA5, MAFB, PRKAG2, DHX36, HCRTR1, SNORA70F, LCK, ASF1A, AGT, GNA13, LINC02210, NDUFS1, OGFOD2, MIR9-1, TMPRSS5, SMC4,
BPIFB4, DIAPH3, CD163L1, ELMOD2, DUT, TBC1D12, PVT1, OR8B8, ASIC2, GALC, KAT6B, SAMTOR, PATL1, TRPC6, KLHL2, PAICS, DCK, KRTAP5-6, PSKH2, MYLK4, GGCT, NUAK2, BCL11B, LCN2, OBSL1,
LRRC1, MAP2K1, ZNF277, AIG1, HOXA4, LEP, ZMYM4, SLC5A9, PCK1, SMDT1, NFIB, TASOR, FIP1L1, MMP2, KTN1, OR10T2, ULBP2, CLC, ZNF252P-AS1, MRPL48, CISH, PSG8, SLC31A2, LIMD1, PIGB,
CNOT6L, LOC400940, MRPL44, ZKSCAN8P1, MED9, GPX2, PLA2G12B, HCAR2, MMP7, BAX, MFSD2B, NOM1, IFNA8, PARVA, COL25A1, CTAGE6, CTNNA1, RAB30, TXK, FBXO44, XKR5, KLHDC8A, SNTN, TPP2, TRAM2,
ELF2, RPRD1B, PRPS1, C11orf40, MYO1E, CYTH3, MYO1C, ADAMTS8, SLC30A8, C16orf54, TPH1, RBM4, PSMD9, LOC339568, MFAP3, SPATA19, IGF1, TSPO, THBD, TXNDC17, C5orf24, PPP2R2B, FAM167B, SMIM15, BPIFA4P,
RNF111, TRDMT1, TLR10, ZNF480, ANKRD45, SENP1, EMC7, KLKP1, LRTM1, LOC729603, ZNF234, ACYP1, FAM13B, VEPH1, CDYL2, LOC440173, ITGB4, EIF4E1B, TYW2, PIK3R4, AKR7A2, UBIAD1, ZNF483, ZNF592, TEX56P,
RUVBL1, USP31, TMEM109, GPSM2, TM7SF3, AADACL2, ADD1, PITPNB, RXFP2, TPK1, FGA, ARHGEF37, TTC1, RBM12B-AS1, SCML1, CDH6, AARD, FGF2, LOC285692, PLEC, GNPNAT1, C12orf57, HPD, ASL, IFNLR1,
CAPN14, BDH1, KLRF1, ANKRA2, S100A11, PAG1, FLOT2, MYBPH, SYTL2, ASNSD1, MORF4L1, EGLN1, METTL17, HSCB, PRDM1, LOC100310782, TNN, TLE1, UGGT1, CPEB4, H4C9, ANKRD35, ARHGAP32, TBKBP1, LGR6,
STRA8, CARD19, IFNAR1, FAM219B, ZNF37BP, SPRED3, PPFIBP2, RFT1, ALG2, RCN3, PKD1L1, VN1R2, CTNNBL1, MRAP, DNAJC15, FHIP1B, KYAT3, ZNF274, BPIFC, AP3S1, ANAPC1, EDF1, CD63, ZNF595, PCSK2,
ITIH6, TARS1, IFT56, COPS7A, FAXDC2, MRE11, IFNA2, MIR30B, RBBP8NL, ADAMTS7, PIK3IP1, SNORD12, C16orf90, TMEM198, MEF2D, CHST4, WDR13, RETNLB, NBPF10, CRTAM, USP26, ADARB2, SCAMP2, ZNF805, C11orf24,
CTSW, CATSPER3, CARMIL1, NEIL2, LCE3B, CMBL, BABAM2, KRTAP1-5, SCARNA3, OR2A5, NDUFAF2, ITPRIPL1, TRIM53AP, HEYL, RCL1, LRP5, MEIG1, CAVIN2, RNF5P1, OVCA2, TSC22D1, TAGLN, TRAPPC12, PLA2G4C, ALPI,
SYT14, SRRM1, FRMD4B, CXCL2, CCNA2, NIBAN1, DNAJC6, C1orf116, YIF1B, HAO2, ANKRD42, KIR2DS4, ABHD5, NYX, IQCH, AGR2, FABP12, DGKI, C15orf40, ZNF200, SCARNA27, STOX2, LGALS3, C12orf42, SPDYE5,
SPRR2C, RPN2, DSCR8, ZFYVE9, IP6K3, SLC14A2, VPS33B, NUP107, ALPL, TKT, OR1L3, CXCL1, C1orf54, RAG2, CD300E, REG1A, NLRP13, CBLL2, MIR623, PRKG1, CYP1A2, NME4, NIPAL2, ETFA, GOLT1B,
RASGRF1, CD244, JPT1, LSR, WBP4, KCTD4, OR5B21, VWA3A, NOXRED1, RPL7, PSEN2, WTAP, MIR563, GFM1, PALM, HNRNPU, ORMDL1, H2AC1, GMDS, ZC3H10, KRT10, POFUT1, PLAG1, SNORA72, METTL21A,
TMEM144, SLC17A4, LELP1, ANKRD33B, FOXN4, PWP1, ULK4P1, CCR3, LMBR1, SLC66A1, ARHGDIB, ECE2, SUPT16H, KDELR1, IL2RA, HYDIN, IL37, HK3, TXNRD1, VAMP3, TRIP10, CACNA1D, RPL13A, OLR1, ERGIC1,
ZBTB24, GALR1, LOC400794, SNORA14A, HCLS1, MPPED2, RDH11, SHE, LINC00052, PLCG2, TLR8, TMEM17, CD164, TAF6, COLGALT2, ATF7IP2, ERAL1, ADRA1B, PTPN22, PGM2, NFYB, BAZ2B, TP53RK, CNPY2, C1orf94,
SNRPA, SNAR-I, RNASE1, RFX7, MTMR11, AKNA, CLRN1-AS1, MIMS2, CNGA1, RPL22, MYL12A, DENR, MORN2, ASB6, METTL6, FAM13A-AS1, MIR1205, NSUN5P2, AGO3, NPY1R, LRP5L, ATP5F1EP2, SSR4P1, TXNIP, BTNL3,
ANGPTL1, FAM110A, FCN3, BRD7, RABGGTA, FKBP11, RFX3, DRD2, UBE2F, SLC36A1, GMPPA, ALDH2, OR4M1, CDHR3, SPDYC, RPL36AL, CSAD, ZBTB2, ADGRF3, ANKRD20A11P, CD58, BCYRN1, HEBP2, DPEP3, ULK3,
TMED10P1, STRC, NUP155, RPS3, HSD17B13, ZNF677, SPTBN2, PSCA, CRYAA, TMEM207, MIR340, NEB, DEFA1, GLT8D2, GLIPR1L2, SESN3, MCFD2, ENTPD2, RGS20, VLDLR, COL27A1, HOMER3, MDM2, RASAL3, LCE1C,
PCDHGA3, RASL12, LINC00222, CAV1, ZNF563, PRSS55, SIGLEC6, TMEM38B, RFX8, SPRR2B, AP3M2, ANKMY2, SNORD115-26, FBXO21, APOA4, CETN4P, LOC100128239, LOC93432, TSNAXIP1, ZNF160, NPAT, RTRAF, OXER1, MROH6, LUZP4,
DDX18, TMEM255A, TASL, RABGGTB, SLFN12, PSMD6, OR6K2, TAX1BP1, CYP2A6, ZNF784, KRABD4, PIGP, PNRC1, STIM1, SRPK1, CPO, CC2D2A, DYNLT2B, TRIQK, INHBB, SNORD1C, UBALD1, ARMC7, PTCH1, UQCRC1,
KRTAP10-10, PGM1, ZNF322P1, ZNF582, CFAP141, TOX, PARS2, MED27, MAP4, PRR35, IGSF8, TMEM37, C4orf36, ODF2L, ROMO1, NR3C2, TMC3, DYNLL1, ARFIP1, CLTRN, DOP1B, KLK8, AFG2A, ZFP36L2, SLC44A2,
EXOG, OR5K1, TUSC3, SLC10A7, GUCY2D, ITLN1, ADGRL4, CNIH3, IL13RA1, PDE6H, CTSG, OSR2, KLRG2, PKIB, ZFYVE26, PLEKHH1, MIR148A, WLS, EHBP1L1, KRTAP19-8, HS6ST2, ADGRD1, IDI2-AS1, CCDC33, INPP1,
SNHG11, MSL3B, ALOXE3, DEFB114, CCDC81, NOXO1, LOC401463, GAP43, PDHX, PTH, ANXA2, LRRFIP1, LZIC, SLC5A12, DACT1, ADAM32, IP6K2, WFDC10B, SLC5A7, RAB25, LRRC17, EEF2K, RC3H2, ZNF678, RGPD5,
CHPF2, NUP62, FEM1C, UBE2W, PLAAT2, MMAB, ARHGAP11A, CDY2B, RTCA, SLC9A6, EDDM3B, APOC2, RALGAPA1, NCKAP1L, PLIN1, SPR, KLF9, ST6GALNAC1, ZFP64, SLC4A1, BCAS1, PRLH, CACNA1C, TDRD6, PRKCI,
SNORA16B, CHMP2A, APOD, MIR103A2, NR1H4, PRAMEF20, IL15RA, FTH1, TOP1P2, SNORA38B, COG3, PAXIP1, FFAR4, CYMP, APLNR, SNORA80A, CDH5, BTBD1, ZFP36L1, MYO3B, PYDC2, ERAP1, STAMBP, BBS10, TMEM140,
PTX3, CPQ, GC, GIP, PPIL4, VNN2, FAF1, BCAS3, SCPEP1, VANGL1, AUTS2, MIER1, SCARF2, EEF1AKMT1, HSD3B2, POU5F2, MYO16, GTSE1-DT, SHPK, SEL1L3, ABCA10, RRAGC, AGA, CRACR2A, SHCBP1L,
PPM1K, NPAP1, PWWP2A, COL4A1, AJAP1, OR8H1, COQ7, SPRR4, DENND1A, RAE1, POP7, EYA2, TOM1L1, ST3GAL1, EIF3H, STIP1, KLK2, PALS1, TTLL11, CTAGE4, PRSS50, BEND7, CX3CR1, GPR142, RRH,
CFAP54, SLC1A2, CCT6A3P, GYPB, SLC25A36, AIFM1, ZNHIT2, LCT, VWA2, TP53I11, SIGLEC8, PALD1, ZNF32, SLC25A15, ACYP2, BBS1, DCAF11, OR10G2, RPL23A, PARD3, ADRB1, RBM25, CLDN15, PIAS3, GPRASP2,
CAPN10, GM2A, RNF17, PSMA5, ZNF395, MVK, KYNU, USP7, KIAA0232, IQCN, CT45A6, TP53BP2, SLC30A10, CASC3, EPB41L2, ANKRD33, EIF1, MTMR14, CIMIP1, OTUB1, STX6, STIMATE, C12orf76, IRX5, MTBP,
SPESP1, ATP8A1, PDIA3, METTL27, SYT12, TEX261, ANKRD27, NWD1, ARL14EP, GPR119, CACNB3, ANKRD34C, SPATA25, USP20, IQGAP2, BHLHE40, TPRKB, ZNF438, OR4D9, NEMP1, TPCN1, TTC38, TSGA10IP, GOLGA8A, ACY1,
CLASP1, PPP1R9B, OR8B12, SDHAF4, SARS2, GXYLT1, MOB3B, FOXD1, LOXL1, DEFB134, MALSU1, TMEM9, TP53INP1, TOP6BL, RECK, CENPK, STRA6, BTBD7, OR1J2, TPTE2P1, ENTPD3, PLXNC1, MAX, DHRS1, CLNK,
TBX5, SNORA70C, DKK4, MINDY1, CYBRD1, LIG1, OR10K2, LRGUK, ERCC8, NFE2L1, SULT1C4, ARGLU1, PTGER4, RPL10A, TM7SF2, NNMT, BAIAP2L1, TMCC2, KLC1, ACOX3, FEZF2, RND3, CES3, SPRR1A, ADI1,
ZNF781, STT3A, ZNF383, MACIR, RPS6KA5, DDX17, CFAP58, CSTF2T, FER1L4, PTN, CACNG5, FGD2, EXOC1, CITED1, INSYN2B, CYP1A1, CEP57L1, CHRNA3, GATC, NPTX1, NANOG, THPO, RAP1B, ZNF362, ACTL6A,
UBLCP1, HIBCH, WNT3A, FRAS1, TEX26, ZNF660, GSTO2, SPHAR, INTS4P2, LACTB2, KLF3, FERMT3, IFT57, PNLIP, ZDHHC6, ACAN, MRPL33, MIR515-2, ABLIM3, NOL4L, MIR2052, LCE1D, CGNL1, ACTR2, SDS,
MIR423, MBL1P, THRB, PPT1, SLC9C2, SCAI, DNM3, KDM1A, AMN1, SDR39U1, NUDCD3, NKX2-2, HAO1, HOXD1, ETNK1, RAB6A, ENOX1, APMAP, EFR3A, PRRX1, ATP1B2, CARMIL3, MIR632, TEX55, SYNDIG1L,
SEMA3D, RIPOR2, WDR47, SFXN2, TMED4, PON3, FABP9, KRTAP10-5, KIFBP, ADAM20, QKI, PIP, DRG1, CLU, CYP4V2, KCTD21, PTPN3, ZNF697, MIR320C1, TSSC4, SNRPG, CYP4B1, IFNA5, RPN1, SNORD115-44,
SERPINB4, SCLT1, LRP12, SFRP1, CD3E, PPP1R2B, IDH3A, FHIT, NDUFA12, ZNF341, WHAMMP2, TCN1, HTR5A, SHISA3, GOSR2, PLPP1, NRADDP, ABCC1, LRRC37B, TMSB4Y, RAD51C, NAV2, CALML5, GPRC5D, ZNF551,
AFAP1L1, RCCD1, INCENP, KLHL8, RREB1, ATP8B4, SOCS3, NUDT7, SSTR4, RSAD2, WNK2, DMRTA1, CCDC110, OLIG3, FMNL1, PMCH, CHST10, HPCAL1, DOP1A, XRCC6, CCDC174, SLC2A7, MSANTD2, LCE3C, CWC25,
TMF1, MIR885, PPM1J, HELZ, SNX4, DPF2, SRXN1, TSPAN6, PLET1, TNIK, TRRAP, SFTPB, MYH4, ZNF610, PCBP1, LY9, ANKRD1, FLCN, OAS1, ST8SIA5, CFAP69, SAMD4B, FCRLA, NDUFAF6, MTRR,
ASAP1, ERICH6B, B9D1, PGLYRP2, GBP6, DLEU2, NRP2, ARG2, NIP7, HERC2P2, TRIM71, MED17, TRARG1, WSB1, USP43, MAP1A, KLF2, CCN6, SNX30, WDR48, MTMR2, TP53TG1, BCLAF3, ADAMTS12, KRT86,
MRPS16, INPP5A, CD99, SAMSN1, GPRIN1, SHMT2, SPARC, EXO1, RETREG3, CAPN13, WWC1, EFR3B, DYNLRB1, CA12, EIF4E, COG2, SLC7A6, CCDC85C, MRPL38, GSTTP2, ZBTB32, DNAJC12, SLC10A1, TNFAIP8, USP13,
CST8, BAZ2A, AKAP19, SERPINA10, SPTB, RBL1, CPAP, PGPEP1L, PISD, FAN1, DYRK1B, LRRFIP2, MAL2, SMARCA2, TRIB1, SBK2, CDK2AP1, PIP5KL1, ATXN7, ZNF565, DNAJC28, DBT, STARD10, RFPL4A, MTRFR,
TLR4, WDR43, SLC1A1, ANXA2P1, UFM1, RPUSD2, C12orf71, PPP1CC, SLC6A5, STAM2, TMEM121B, RIN2, HMGA2, VPS26C, RIDA, TTYH3, LINC00244, SPATA31F1, MIR520A, ENPP4, PECAM1, TRIAP1, OR51E2, UGP2, EPS8,
FBP1, RPS6KA6, DCLRE1B, PFDN1, MIEN1, MATN2, NAA40, INAFM1, MRPS11, NDUFS2, SCIN, AGPAT3, TCL6, MGMT, MET, HS3ST1, CAV2, C1orf115, DDX49, MED18, ZNF329, HPYR1, CFAP298, CLPP, SLC25A20,
CYP24A1, IL12B, MRPS27, UBE2Q2, EPHA2, PGBD3, GUCY1A1, DCD, CAPG, SMCO1, GSC2, FGFR1, KCND3, UBAP1, WFDC13, DCUN1D4, CDCA7, ACKR2, RPL27A, FGF17, HNRNPH1, DENND5B, MTX2, MYRIP, EEPD1,
SPRR3, CHST11, PRDM14, HCN4, LINC00474, SLC13A4, ZSCAN2, TRIM32, SDF2, COMMD9, MICAL1, GIMAP2, COG1, ZBTB8A, GUCA1A, CCL7, CFAP96, STAT1, KRT10-AS1, GOLGA2P5, MLNR, COL22A1, KRT6B, KIF24, KRT5,
ST8SIA2, RGS12, XRCC1, TMEM220, DLD, SPAG4, DIPK1C, RGP1, FIBCD1, CIDEA, PRKDC, GPD1L, LOXL4, EGLN3, STRIP1, SPATA2, FGF6, PGM2L1, BTD, S100A12, ATP5PB, AKAP17A, SNX31, GBA2, MALAT1,
STAG3L4, WIZ, TBX2, OR7E37P, LEPROTL1, F13A1, AAA1, IARS1, LINC01555, CEACAM6, SLC22A5, OGG1, MKI67, MPZL1, TGOLN2, YWHAH-AS1, BHMT2, RTN4, WWC3, GAL3ST3, BTN3A3, GPRIN3, FBL, LRMDA, APOC4,
PPP1R3B, WDR5B, RGS5, REPIN1, SCNN1B, WNT2, LOC407835, CTNND2, ITGB1, CLUH, ZZZ3, FRMPD1, CHST13, F11, RRAGD, TSHB, GSG1, MIR367, LDLRAD2, H4C2, MSL1, GGN, BCAR4, GRAMD4, ENTREP2,
FAM91A1, RASAL2, UPP1, CCDC88B, KCNIP1, LMX1B, SLC25A6, PHF12, CLEC11A, MOCS3, XKR8, RAB1B, BASP1-AS1, ST14, NAT16, SNORD115-37, KATNAL2, TMSB4XP8, ATG12, MTMR12, VPS8, STARD3NL, SLC5A4, EFL1, CCDC198,
SLC25A30, MGC16142, TOP3B, MATN3, AGTRAP, HRH2, KCNH6, LDHAL6B, HSPA7, SEC22C, PLA2G1B, H2AJ, XGY2, FOXN1, ACADSB, UBE2L6, POLA2, SLC5A8, CREB5, RIPPLY3, MRNIP, SNAP23, SLC14A1, PPP1R12A, KCNJ6,
ZDHHC1, SLC22A8, TTC21A, RTP3, MIR2110, COX5B, EFCC1, TMEM11, TMEM132C, SLC25A4, ZNF546, LIG4, PC, H4C14, GRHL2, GCC1, STAT4, PART1, ENPP7, PKNOX2, SIX4, HIP1R, ENPP2, SLAIN2, SDC4P,
OSBPL9, ZSCAN18, RNF41, FAM13C, RAB31, CDKL2, MSTN, POTED, C8B, ATAD5, HAMP, OR10A7, GABRG3, SLF2, TMEM205, MYEF2, MIR491, APBA2, FBXO27, B3GALT1, CRNN, LYZL4, NPAS4, CHMP4C, PI15,
SIGLEC1
